# chondrodysplasia-pseudohermaphroditism syndrome

Organism: Caenorhabditis elegans
Source: Alliance of Genome Resources disease annotations
Evidence codes: IEA electronic annotation

A syndrome characterized by the clinical features of 46,XY complete gonadal dysgenesis in association with severe dwarfism with generalized chondrodysplasia.

Associated genes (2):
- hhat-1 (Protein-cysteine N-palmitoyltransferase HHAT): implicated via orthology, IEA based on HHAT (Hsa), Hhat (Mmu)
- hhat-2 (Homolog of Hedgehog AcylTransferase): implicated via orthology, IEA based on HHAT (Hsa), Hhat (Mmu)

Identifier: DOID:0060644
Synonyms: chondrodysplasia-disorder of sex development syndrome; chondrodysplasia pseudohermaphrodism syndrome; HHAT-RELATED CONDITION; Nivelon-Nivelon-Mabille syndrome; NNMS; pseudohermaphrodism and chondrodysplasia
Parent terms: is a syndrome; is a osteochondrodysplasia; is a 46, XY Disorders of Sex Development
